Compounds and their targets, Probes & Drugs
Organism: Homo sapiens

VRK-IN-1: VRK1 (cellular pActivity 6.77)
M351-0056: VSIR (biochemical pActivity 4.9)
VISTA-IN-3: VSIR (biochemical pActivity 6.31; cellular pActivity 6.12)
VISTA-IN-2: VSIR (biochemical pActivity 6.33; cellular pActivity 5.3)
CA-170: VSIR (cellular pActivity 7.08); CD274 (inhibitor)
PD-L1/VISTA dual inhibitor P17: VSIR (inhibitor; biochemical pActivity 6.57; cellular pActivity 6.57)
MITOFLAXONE: VWF (inhibitor)
(S)-Wiskostatin: WASL (biochemical pActivity 5.36); DNM1 (biochemical pActivity 5.11)
OICR-9429: WDR5 (binding agent, antagonist; biochemical pActivity 7.62; cellular pActivity 7.16); KMT2A (cellular pActivity 6.65)
WDR5-IN-5: WDR5 (binding agent; biochemical pActivity 10.7)
MS132: WDR5 (binding agent; biochemical pActivity 6.91; cellular pActivity 6.98); VHL (cellular pActivity 6.27)
HBI-2375: WDR5 (binding agent; biochemical pActivity 8.3)
PD172091: WDR5 (biochemical pActivity 4.01; cellular pActivity 6.46); VHL (cellular pActivity 6.36)
PD172079: WDR5 (biochemical pActivity 4.88; cellular pActivity 7.0); VHL (cellular pActivity 6.04)
PD172081: WDR5 (biochemical pActivity 5.0; cellular pActivity 6.14)
PD172077: WDR5 (biochemical pActivity 5.11; cellular pActivity 6.98); VHL (cellular pActivity 6.04)
PD129575: WDR5 (biochemical pActivity 5.22)
PD172073: WDR5 (biochemical pActivity 5.23; cellular pActivity 7.12); VHL (cellular pActivity 6.2)
PD172065: WDR5 (biochemical pActivity 5.26; cellular pActivity 6.22)
PD172067: WDR5 (biochemical pActivity 5.28)
PD172075: WDR5 (biochemical pActivity 5.35; cellular pActivity 7.58); VHL (cellular pActivity 6.94)
PD172060: WDR5 (biochemical pActivity 5.46; cellular pActivity 6.64)
WDR5-0103: WDR5 (biochemical pActivity 5.52)
PD172062: WDR5 (biochemical pActivity 5.54; cellular pActivity 4.85)
PD172061: WDR5 (biochemical pActivity 5.91; cellular pActivity 5.38)
PD172063: WDR5 (biochemical pActivity 5.98; cellular pActivity 5.31)
PD172071: WDR5 (biochemical pActivity 6.0; cellular pActivity 5.8)
WDR5-47: WDR5 (biochemical pActivity 6.47; cellular pActivity 6.42)
WDR5-MYC Probe 12: WDR5 (biochemical pActivity 6.52); MYC (biochemical pActivity 5.82; cellular pActivity 5.32)
PD128357: WDR5 (biochemical pActivity 6.98)
PD145383: WDR5 (biochemical pActivity 7.58)
PD145381: WDR5 (biochemical pActivity 7.75)
PD145382: WDR5 (biochemical pActivity 8.89)
PD144903: WDR5 (biochemical pActivity 9.05)
PD243591: WDR5 (biochemical pActivity 9.5)
Homer: WDR5 (degrader; biochemical pActivity 7.74; cellular pActivity 6.48); VHL (cellular pActivity 7.28)
WDR5-IN-7: WDR5 (inhibitor; biochemical pActivity 10.7)
LH-168: WDR5 (inhibitor; biochemical pActivity 7.65; cellular pActivity 8.0)
WDR91-IN-1: WDR91 (cellular pActivity 5.22)
BMS-986463: WEE1 (binding agent; biochemical pActivity 9.0)
